Organism: Homo sapiens
Source: Harmonizome dataset Phosphosite Textmining Biological Term Annotations
Set type: biological term
Association: protein-biological term associations by occurrence of biological term in abstracts of publications describing phosphosite on protein
Measurement: association by text-mining

Genes (306):
ABL1, ACACA, ACE, ADORA2A, ADORA3, ADRA2A, ADRB1, AFAP1, AKAP9, AKT1, AKT1S1, AKT2, ALOX5, ANXA2, APC, APP, AR, ARFGEF1, ARHGDIA, ASIC1, ATF1, ATM, ATP1A1, ATP6V1A, ATP7B,
ATRIP, AURKA, AVPR2, BAD, BCL2, BCL2L1, BDKRB2, BIRC5, BRCA2, C3AR1, CACNA1B, CACNA1E, CACNB1, CACNB2, CADPS, CALD1, CAMK1, CAMK2A, CAMK2D, CAMK2G, CAMK4, CAMKK1, CAMKK2, CASP6, CASQ2,
CCNB1, CCND2, CCND3, CCNE1, CCR5, CD1D, CD40, CDC25A, CDC25B, CDC25C, CDC37, CDK1, CDK5, CDK5R1, CDKN1B, CEACAM1, CEBPA, CEBPB, CFTR, CHEK1, CHEK2, CLDN1, CLDN5, COL17A1, CREB1,
CRIP2, CRMP1, CRY1, CRY2, CRYAB, CTNNB1, CTPS1, CYP19A1, CYP3A4, DAB2, DAXX, DES, DLGAP5, DPYSL2, DRD1, DSTN, DUSP1, DUT, EEF2K, EGFR, EIF2AK1, EIF2AK2, EIF2B5, EIF2S1, EIF4B,
EIF4EBP1, ESPL1, ESR1, ETS2, EXO1, FEN1, FGF10, FLNA, FOS, FOSB, FOXO4, FSCN1, FXYD1, GAP43, GBF1, GFAP, GJA8, GLO1, GNA11, GNAI2, GPR15, GRIA1, GRIN2B, GRK1, GSK3A,
GSK3B, GYS1, HBEGF, HDAC8, HMGB1, HSP90AB1, INCENP, INPP5D, IRAK1, IRS1, ITPR1, JUN, KCNE1, KCNJ1, KCNMA1, KRT19, KRT8, L1CAM, LIPE, LMNA, LRRK2, MAFA, MAOA, MAP1LC3B, MAP2K1,
MAP2K2, MAP2K3, MAP2K4, MAP3K5, MAP3K7, MAP4, MAPK1, MAPK14, MAPK3, MAPK8, MAPK9, MAPT, MAX, MDM2, MEF2C, MGMT, MPL, MSN, MTHFR, MTOR, MYB, MYBPC3, MYC, MYH9, MYL12B,
MYL9, MYLK, NBN, NCF1, NDC80, NFATC4, NFE2, NFE2L2, NFKB1, NKX2-1, NOS1, NOS2, NOS3, NPM1, NPR1, NR1I2, NR3C1, NR4A1, NR5A1, NRGN, OCLN, OPRD1, OPRM1, OXSR1, P2RX3,
PAM, PDE10A, PDE6G, PDHA1, PDPK1, PDZK1, PGR, PIN1, PIN4, PINK1, PLA2G4A, PLCB3, PLD2, PLIN1, PLN, PPARG, PPP1R12A, PPP1R14A, PPP1R14B, PPP1R16B, PPP1R17, PPP1R1A, PPP1R1C, PPP1R2, PPP1R3A,
PPP1R3F, PPP1R9B, PPP2CA, PRKAA1, PRKACA, PRKCA, PRKCB, PRKCE, PRKDC, PSIP1, PSMC5, PTGER4, PTK2, PTK2B, PTPRA, PTPRC, PXN, PYGB, RAD17, RAD51, RAF1, RB1, RBBP8, RET, RGS13,
RHOA, RHOB, RORA, RPS6, RPS6KB1, RUNX2, SAV1, SCN5A, SET, SF1, SGK1, SGK3, SHC1, SIK1, SIK2, SLC12A3, SLC4A4, SLC6A3, SLC9A3, SLC9A5, SNAP25, SPHK1, SPI1, SPR, SPTAN1,
SRC, SREBF1, SREBF2, STAR, STAT3, STAT5A, STAT6, STATH, STIM1, STK11, STK24, STK39, TAB1, TFAP2A, TK1, TNFRSF1A, TNNI3, TOP2A, TP53, TP73, TRHR, TRPC6, TRPV1, TUBG1, USO1,
VIM, VIPR1, WNK1, WT1, YWHAZ, ZBED3

Gene list: ala
